Organism: Macaca mulatta
Source: Gene Ontology annotations
Aspect: cellular component
Evidence codes: IBA biological aspect of ancestor; IEA electronic annotation; ISS sequence or structural similarity

Genes annotated directly (2):
- APOE (apolipoprotein E): part of, IBA; IEA; ISS
- APOC1A: part of, IBA

Genes annotated directly: part of, IEA (6):
LCAT PLA2G7 APOH PON1 APOA2 PLTP

Genes annotated directly: part of, IBA; IEA (7):
- APOM (apolipoprotein M)
- APOC1 (apolipoprotein C1)
- APOA4 (apolipoprotein A4)
- APOC4 (apolipoprotein C4)
- APOA5 (apolipoprotein A5)
- CETP (cholesteryl ester transfer protein)
- APOA1 (apolipoprotein A1)

Further genes annotated to more specific terms (3):
A0A5F8AAQ7, APOC2, CLU

GO term: high-density lipoprotein particle
A lipoprotein particle with a high density (typically 1.063-1.21 g/ml) and a diameter of 5-10 nm that contains APOAs and may contain APOCs and APOE; found in blood and carries lipids from body tissues to the liver as part of the reverse cholesterol transport process.
Identifier: GO:0034364
Synonyms: HDL complex; HDL particle; high-density lipoprotein class complex
Parent terms: is a plasma lipoprotein particle
Child terms with annotated genes: discoidal high-density lipoprotein particle (1); spherical high-density lipoprotein particle (7)
